# PMC7899014 F10

Organism: Homo sapiens
Source: Enrichr library PFOCR Pathways 2023
Set type: genes read from a pathway figure of a published paper
Resource: https://pfocr.wikipathways.org/

Genes (19):
- ACE2 (angiotensin converting enzyme 2)
- CCL12
- CCL2 (C-C motif chemokine ligand 2)
- CCR2 (C-C motif chemokine receptor 2)
- CXCL8 (C-X-C motif chemokine ligand 8)
- FOS (Fos proto-oncogene, AP-1 transcription factor subunit)
- FYN (FYN proto-oncogene, Src family tyrosine kinase)
- IFNB1 (interferon beta 1)
- IL1R1 (interleukin 1 receptor type 1)
- IRF3 (interferon regulatory factor 3)
- IRF7 (interferon regulatory factor 7)
- JUN (Jun proto-oncogene, AP-1 transcription factor subunit)
- MAP2K3 (mitogen-activated protein kinase kinase 3)
- MAP3K1 (mitogen-activated protein kinase kinase kinase 1)
- MYD88 (MYD88 innate immune signal transduction adaptor)
- SERPINE1 (serpin family E member 1)
- STAT1 (signal transducer and activator of transcription 1)
- TLR4 (toll like receptor 4)
- TRAF6 (TNF receptor associated factor 6)

Study: PMC7899014
